# Striae Distensae

Organism: Homo sapiens
Source: Rat Genome Database disease ontology annotations
Evidence codes: IAGP association of genotype and phenotype

Linear dermal scars accompanied by epidermal atrophy that affects skin that is subjected to continuous stretching. They usually do not cause any significant medical problems, only cosmetic problems.

Genes annotated directly (23):
- ABCC9 (ATP binding cassette subfamily C member 9): IAGP from ClinVar PMID:22608503
- CAV1 (caveolin 1): IAGP from ClinVar PMID:25741868
- CBS (cystathionine beta-synthase): IAGP from ClinVar PMID:11553052; IAGP from ClinVar PMID:25741868
- COL11A1 (collagen type XI alpha 1 chain): IAGP from ClinVar PMID:25741868
- COL3A1 (collagen type III alpha 1 chain): IAGP from ClinVar PMID:25741868
- DYNC2I1 (dynein 2 intermediate chain 1): IAGP from ClinVar PMID:25741868
- EXT1 (exostosin glycosyltransferase 1): IAGP from ClinVar PMID:25741868
- FBN1 (fibrillin 1): IAGP from ClinVar PMID:10874320; IAGP from ClinVar PMID:12446365; IAGP from ClinVar PMID:17657824; 3 more
- FBN2 (fibrillin 2): IAGP from ClinVar PMID:25741868
- ILDR1 (immunoglobulin like domain containing receptor 1): IAGP from ClinVar PMID:24033266
- KCNA1 (potassium voltage-gated channel subfamily A member 1): IAGP from ClinVar PMID:28492532
- LRP2 (LDL receptor related protein 2): IAGP from ClinVar PMID:25741868
- MYCN (MYCN proto-oncogene, bHLH transcription factor): IAGP from ClinVar PMID:25741868
- MYH11 (myosin heavy chain 11): IAGP from ClinVar PMID:25741868
- NEXMIF (neurite extension and migration factor): IAGP from ClinVar PMID:25741868
- PSMD12 (proteasome 26S subunit, non-ATPase 12): IAGP from ClinVar PMID:25741868
- SCN2A (sodium voltage-gated channel alpha subunit 2): IAGP from ClinVar PMID:28492532
- TGFB2 (transforming growth factor beta 2): IAGP from ClinVar PMID:25046559
- TGFB3 (transforming growth factor beta 3): IAGP from ClinVar PMID:25741868
- TGFBR1 (transforming growth factor beta receptor 1): IAGP from ClinVar PMID:25741868
- TNXB (tenascin XB): IAGP from ClinVar PMID:25741868
- TSC2 (TSC complex subunit 2): IAGP from ClinVar PMID:18792920
- ZNF469 (zinc finger protein 469): IAGP from ClinVar PMID:25741868

Genes annotated directly: IAGP from ClinVar (4):
- BRWD3 (bromodomain and WD repeat domain containing 3)
- FLNA (filamin A)
- DEPDC5 (DEP domain containing 5, GATOR1 subcomplex subunit)
- DSCAM (DS cell adhesion molecule)

Identifier: DOID:9001224
Synonyms: Stretch Mark; Stretch Marks
Parent terms: is a Skin Manifestations
